Organism: Homo sapiens
Source: Harmonizome dataset GO Cellular Component Annotations 2015
Set type: cellular component

Genes (16):
- AEBP2 (AE binding protein 2)
- EED (embryonic ectoderm development)
- EZH1 (enhancer of zeste 1 polycomb repressive complex 2 subunit)
- EZH2 (enhancer of zeste 2 polycomb repressive complex 2 subunit)
- HDAC2 (histone deacetylase 2)
- JARID2 (jumonji and AT-rich interaction domain containing 2)
- MACROH2A1 (macroH2A.1 histone)
- MACROH2A2 (macroH2A.2 histone)
- MTF2 (metal response element binding transcription factor 2)
- PHF1 (PHD finger protein 1)
- PHF19 (PHD finger protein 19)
- RBBP4 (RB binding protein 4, chromatin remodeling factor)
- RBBP7 (RB binding protein 7, chromatin remodeling factor)
- SIRT1 (sirtuin 1)
- SUZ12 (SUZ12 polycomb repressive complex 2 subunit)
- TRIM37 (tripartite motif containing 37)

Set: esc/e(z) complex
A multimeric protein complex that can methylate lysine-27 and lysine-9 residues of histone H3. In Drosophila the core subunits of the complex include ESC, E(Z), CAF1 (NURF-55) and SU(Z)12. In mammals the core subunits of the complex include EED, EZH2, SUZ12 and RBBP4. (Gene Ontology, GO_0035098)
Link: http://amigo.geneontology.org/amigo/term/GO:0035098
